Organism: Homo sapiens
Source: ChEA3 tissue library, adipose
Content: genes co-expressed with the factor in samples of this tissue

Co-expressed genes (299):
HOXA6, PDPK2P, CSPG4P11, DIS3L2, CSPG4P10, AC006116.20, SRGAP2, PDPK1, AMZ1, ALG1L2, RP3-449O17.1, BEAN1, NUTM2A, IGSF5, BEND3P3, CC2D2B, DUXAP9, CCDC183, BMS1P2, RP11-236F9.2, RP11-98J23.2, MAPKBP1, UHRF2P1, SLX4, ADAM21,
WDR81, PPP1R9B, ZNF629, GUSBP2, KRT18P31, RHOBTB2, RP11-458D21.5, SPDYE1, KRT8P39, SPNS1, JRK, RP5-1021I20.4, NBPF1, GHRL, TAS2R12P, CSNK1G1, RP11-381O7.3, ADAM20P1, RP11-100G15.12, OR2A1, RPL23AP18, SMURF1, BMS1P22, RRN3P2, RP11-506B6.7,
ZSWIM8, CROCCP2, NAA60, TRIM17, TIRAP, KCNJ13, ZNF718, SYT16, ZNF101P2, CPSF1P1, KRT18P57, FLG, PKD2L2, ZNRF2P2, STPG4, AL589743.1, PMM2, TAOK1, RPL23AP64, CROCCP3, IQCC, RPL18P10, RP3-454G6.2, AC093724.2, ANKRD20A5P,
TUNAR, KATNIP, ZC3H10, RP11-574E24.3, RP11-686G8.1, FUT4, PTPRVP, SDHAP1, PARGP1, LRRC74BNL, KIF28P, TANGO6, AF011889.5, AC092835.2, RP11-211G3.2, RP11-23J9.7, EEF1DP7, RP11-572F4.1, FER1L5, GJA9, RSU1P3, KRT18P60, ZBTB45, BMS1P17, FRG1HP,
RP11-119D9.4, PDXDC2P, SMURF2P1, BMS1P4, GLUD1P3, ZNF839, TIMM23B, KRT18P7, GRIFIN, PTCHD3P1, NEURL4, GNRHR, C20orf204, TEN1-CDK3, RP11-478C6.2, CHFR, HMGN2P35, SUGT1P3, AC092798.2, LINC00674, AGAP1, RP11-330M2.4, MROH1, TSPEAR, RPL23AP32,
CCDC150P1, RP11-465B22.3, INSL6, CCDC196, RP11-43F13.1, MNT, RP11-177B4.1, H3-7, LRRC37BP1, RPS10P28, RP11-231C14.6, RPS10P14, RP11-697N18.3, CTD-2562G15.2, SERPINA15P, SCN1A, BANP, DNMBP, RP11-184J23.2, FAM161B, KIF27, STRIP1, RPL13P6, RAB43, RPL23AP53,
RP11-301M17.1, RP11-401E9.3, RP11-55J15.2, RP11-574K11.31, H3P4, CD99P1, RPL23AP11, RAB40AL, SVIL2P, ENPP7P1, RP11-96L14.7, FIGNL2, ANKRD18A, HNRNPA1P68, UBE2Q2P6, AC009120.3, CTD-2666L21.1, ZNF839P1, SERTAD4BP, CNIH2, SLC71A3P, RP11-307N16.6, GBGT1, RP4-614O4.11, RP11-894J14.5,
PRR13P2, SLC25A24P1, ENPP7P4, OR52H2P, TMC3, RP11-145E5.5, TMEM231, SPTLC1P1, RRN3P3, AC130709.1, RP11-885B4.2, AC093642.5, DDN, LINC03124, UBOX5, AC000095.12, ARMC5, HSD3BP4, PFN1P8, RP11-848P1.9, SPECC1L-ADORA2A, ACKR5, RFPL1, FAM86HP, RP11-496I2.5,
RP11-6B6.3, RP11-295P9.13, RP3-391O22.3, RP11-433C9.3, RAB3A, ALX3, RPL13AP6, DUXAP8, FAM86FP, AC007283.4, OR51K1P, RP11-1223D19.1, RPSAP41, RP11-613H2.1, RP11-403I13.4, KDM8, ST13P10, ALG10, RP11-741G21.1, PFN1P3, CDX1, GPR79P, AC007389.1, HNRNPA1P7, RP3-465N24.5,
RP11-104G3.2, PRSS51, SRP54-AS1, PFN1P6, CSPG4P5, RP11-250H24.2, R3HDML, FSTL5, CYP4A27P, WDR24, GLUD1P2, RP11-425L10.1, LA16C-60H5.7, UPK1A, ARMH4, PRR4, ZP3RP, RP13-726E6.2, KCNK4, CEP164P1, RPS21P4, MICE, RP11-727A23.1, PFN1P4, RP11-403F21.4,
RP11-123K3.4, ANKRD18CP, RP11-467J12.4, ZNF785, ALDH3B1, CTD-2547E10.6, SHISA6, MRPS31P4, RP4-533D7.3, EEF1DP2, RP11-815J4.6, RP11-404P21.9, DEFB109B, RSU1P2, RP11-206L10.8, ZNF154, XX-FW81066F1.2, SIGLEC11, RP11-106M3.2, CYP4A26P, TMEM191C, SPINK7, ST3GAL1P1, RP11-84A14.6, UBE2L2,
AC129778.2, RP11-23J9.6, CCDC192, RPL23AP34, RNY4P13, RP11-74C1.2, RP13-210D15.9, MRPL35P3, AP005242.1, DNM1P51, PTP4A1P6, RP11-343C2.7, RP1-37E16.12, RP11-508N22.9, INHCAP, RP11-65N13.6, HMGN2P38, DMBT1, CA7, AC005779.2, FAM91A3P, RP11-505K9.4, CATSPERZ, KRT18P12

Transcription factor: ZFP41 (ZFP41 zinc finger protein)
